GO term: recycling endosome membrane
Species: Xenopus laevis
Database: Gene Ontology annotations
Description: The lipid bilayer surrounding a recycling endosome.
Identifier: GO:0055038
Parent terms: is a endosome membrane; part of recycling endosome
Aspect: cellular component
Evidence codes: IEA electronic annotation

Genes annotated directly: located in, IEA (68):
abcb11.2.S abcc4.L abhd17a.L abhd17a.S abhd17b.L abhd17b.S abhd17c.L abhd17c.S acap1.S arf6.2.L arf6.2.S arf6.L arf6.S atg9a.L atg9a.S atp11b.L cftr.L cftr.S ehd1.L ehd1.S inpp4a.L inpp4a.S mtmr4.L nsg1.L nsg1.S
ntrk1.L pacsin2.S pdlim4.L pdlim4.S rab11a.L rab11a.S rab11b.2.L rab11b.2.S rab11b.L rab11b.S rab11fip1.L rab11fip1.S rab11fip2.L rab11fip2.S rab11fip3.L rab11fip3.S rab11fip4.L rab11fip4.S rab11fip4l.L rab11fip5.L rab12.L rab12.S rab13.L rap2a.L rap2a.S
rap2b.L rap2b.S rap2c.L rap2c.S scamp5.2.L scamp5.2.S slc31a1.L slc31a1.S slc39a4.S slc9a5.L slc9a6.L slc9a7.L slc9a7.S slc9a9.L sorl1.L stx12.L tpcn1.L washc1.L
